ANKRD36B
Homo sapiens, miEAA, miRTarBase mature

microRNAs (3):
- hsa-miR-124-3p
- hsa-miR-26b-5p
- hsa-miR-615-3p
